Organism: Homo sapiens
Source: ChEA3 tissue library, cervix
Content: genes co-expressed with the factor in samples of this tissue

Co-expressed genes (300):
RPS9P1, RP11-756A22.7, RP11-506B6.7, ACMSD, RP11-104G3.2, RP11-6L6.2, ANG, RP1-37E16.12, AGAP9, AC000095.12, RPS4Y1, AGAP7P, KCNN3, TPRG1, RP11-434D12.1, ZNF512, SSUH2, RP1-283E3.4, CAVIN2, RP11-330M2.4, ADH1B, VPS11, OR5AH1P, PAH, AC130709.1,
RP11-402G3.5, GPR79P, INHCAP, PNOC, CCDC196, RP11-98L12.2, RP5-937E21.8, PRSS51, IGKJ2, RSU1P3, AC016582.2, OR5BT1P, PGAM2, NRXN1, RNF186, PRSS2, ANTXRLP1, TRGV1, ACSM5P1, CADM3, REG3A, FAM3D, CTD-2285G11.1, ZNF727, NUS1P2,
IGKJ1, OR5BK1P, RP11-1036E20.7, AC004381.8, OR52V1P, H3P4, RBBP4P2, AC023908.1, UGT2A3, ADAM20P1, MGAM2, AC131097.4, LDC1P, RP11-65B7.2, RP11-481L19.2, MUC22, PTP4A1P6, MRPL35P3, MRPL42P4, RP11-166N6.3, FXYD6-FXYD2, RP11-15B24.3, AC005779.2, RP11-433C9.3, TRBV27,
MYCN, RFLNA, CYP4F24P, CEACAM20, HCG22, RP11-382B18.5, DEFB109B, AL365273.1, LINC02572, UBE2Q2P6, OR7E101P, DEFB109A, CRNN, RP11-741G21.1, CSPG4P5, UBE2Q2P11, AC055876.1, BMS1P21, PARP4P3, ZNF705A, DSG1, RP11-404P21.9, ACSM5, DEFB109D, RP11-613H2.1,
PPP1R2P2, SHISA6, GPAA1P1, RP11-182J1.14, RP11-369J21.13, AC096579.13, SAA2-SAA4, TDH, RP11-73B2.6, CDR1, RP11-236F9.2, H3-7, LILRP2, FAM238A, HMGN2P35, PFN1P10, HMGN2P38, RP11-481L19.3, IDSP1, RP11-403I13.9, ACR, CCDC179, SIGLEC6, RP11-574E24.3, GUCY2C,
CLDN34, CTD-2547E10.6, TTC36, GOLGA8M, PFN1P4, RP11-885B4.2, RP11-508N22.9, ENPP7P1, DLGAP2, RP4-809F18.1, RAB44, SPDYE18, SAA2, OR2A1, MYBPC1, TMEM238L, SYT14P1, RP11-522B15.6, RP11-343C2.7, PGBD4P3, RP1-131F15.2, IGKJ4, HMGN2P15, RP11-206L10.8, NTF3,
CTC-250P20.2, SIGLEC17P, SSPOP, PFN1P3, GRIFIN, CFAP47, RP11-23J9.7, BLID, SMIM10L2A, RP11-294C11.9, TAS2R12P, FXYD2, ACSM1, RP11-690I21.3, MS4A15, CTD-2104P17.1, RP11-322N21.2, PRAC2, RP11-113C12.4, RP11-141C7.2, KRT1, TRIOBP, GS1-259H13.13, RP11-84A14.6, RPS3AP34,
AC007875.2, PKHD1L1, RP11-303G3.6, LRCOL1, KRTDAP, CFAP99, SCGB2A2, BP-2171C21.2, ANKRD62P1, AKAP17BP, RP11-119J18.1, LAMP5, GCSHP3, ADH1C, RP11-132M7.2, PPP1R2P1, CDX1, RP11-301M17.1, RTL1, ITLN2, RP11-74M13.5, RP11-96C23.11, RNY4P13, RP13-210D15.4, TRGV2,
CRHBP, CTD-2313N18.7, RP11-231C14.6, NKX6-2, PLGLB2, YWHAEP7, TSSK1B, PLAC9, TBC1D26, RP11-403I13.4, DPYS, RP11-403P17.5, GLUD1P6, RP11-123K3.4, PFN1P8, RP11-266K4.1, AC090958.5, CYP4F25P, ADAD2, PDE4DIPP4, RP11-505K9.4, XKR5, HSFY2, RP11-100G15.10, FAM90A2P,
TRIM26BP, PPP1R2B, LINC02881, OR51C1, RP11-307N16.6, RP11-844P9.2, ADH1A, ACOT6, TUBA3D, CYP2G1P, RAB6C-AS1, AC144568.4, TSPEAR, RPL13P6, RP11-143N13.4, WEE2, MTTP, ERICH6, FAM90A12, MUCL3, MIPEPP3, SPINK7, HMGB1P35, PDZK1P1, RP11-340E6.1,
FIGNL2, GLUD1P2, UBE2Q2P16, ADAMTS19, RP11-848G14.2, RP11-111F5.5, MUC3A, FAM187B2P, FOXS1, RAB40AL, RP13-210D15.9, TMEM191B, CALCB, XKR7, KCNJ10, ADGRF5, RP11-1223D19.1, KIF28P, RP11-144C15.1, ENDOU, FEZF2, ABCB1, UGT2B7, TEX26, SRD5A2,
IGKJ3, SFTA2, KRT18P60, STAB2, RPL23AP51, CTD-2666L21.1, CH17-385C13.2, RP11-81A22.5, FMO2, RP11-478C6.2, FOXD3, OR52H2P, ALDH3B2, FAM90A1, TM4SF18, TMC3, ENPP7P2, IGHE, KRTAP5-2, AC213203.1, ACSM4, OR7E13P, RP1-172N19.1, RP11-472I20.5, GJA5

Transcription factor: TAL1 (TAL bHLH transcription factor 1, erythroid differentiation factor)
